Gene set: FOXN2 human tf ARCHS4 coexpression
Species: Homo sapiens
Database: Enrichr library ARCHS4 TFs Coexp
Set type: genes whose expression correlates most with the named gene across public RNA-seq samples
Resource: http://amp.pharm.mssm.edu/archs4

Genes (299):
AASDHPPT, AC002429.5, ACAP2, ACRV1, ACVR2A, AEBP2, AGK, AGPAT5, AHR, AK3P5, AL109923.1, ALG9, ANKRD10, ANKRD39, ANKRD44, APAF1, APOL6, APPBP2, ARAP2, ARB2A, ARF6, ARID2, ARL17B, ARRDC3, ATM,
ATP11B, BACH1, C17orf58, C21orf91, C8orf44, CALM2P4, CC2D2B, CCDC28A, CCND2, CDC7, CELF2, CENPQ, CEP63, CEP85L, CIBAR1, CLEC12A, CLEC7A, CNOT8, CPEB4, CREB5, CSNK1A1, CTB-2L9.1, CTD-2370N5.3, CTSS, CXADR,
CYLD, DAOA, DCAF16, DCLRE1C, DCUN1D4, DDX3X, DDX3Y, DELEC1, DICER1, DIP2B, DOCK11, DOCK2, DOCK5, DOCK8, DPYD, DTL, DYNAP, E2F7, EAF1, EBAG9, EED, ELOVL4, ERBIN, ERCC6L2, ETNK1,
EVI2A, EXOC8, FAM171B, FAM86JP, FANCL, FAR1, FBXO3, FEM1C, FERRY3, FGL2, FNIP1, FOXG1, GCA, GCFC2, GLIPR1L2, GNA13, GOSR2, GPATCH2L, GPR22, GVINP1, HAPSTR1, HDAC9, HECA, HELB, HNRNPH1,
HPS5, HUS1, INO80D, IQCF3, ITCH, ITGA4, JMY, JPH1, KANSL1L, KDM7A, KIF24, KLK14, KLRG1, LAMP2, LCP1, LDHAL6CP, LIX1, LNPEP, LRRK2, LYN, LYST, MALT1, MAP3K1, MAP3K2, MAPK1IP1L,
MBNL1, MCL1, MCTP2, MED13L, MEGF9, METAP2, MIER1, MITD1, MKLN1, MMS22L, MNDA, MOB1A, MON2, MORC3, MRPS6P2, MSS51, MXD1, N4BP2L2, NBEAP1, NCKAP1L, NCOA4, NDUFA9P1, NFIA, NHLRC3, NLRC4,
NUP155, NUP50, OMD, OSBPL8, PABPC1P11, PABPC5, PAFAH1B2, PARP8, PCDHA1, PCGF5, PCMTD1, PDZD8, PES1P2, PHLPP1, PIK3CA, PIK3CG, PJA2, PPIP5K2, PPM1A, PPP2R3C, PREPL, PTEN, PTPRC, R3HCC1L, RAB8B,
RABGAP1L, RASGEF1B, RASSF2, RBAK, RBM26, RBM39, RESF1, RGS7, RICTOR, RIMKLB, RIOK3, RIT1, RND3, RNF13, RNF149, RNGTT, RO60, RP1-138B7.4, RP11-1017G21.3, RP11-1217F2.1, RP11-162G10.1, RP11-295P9.13, RP11-296E7.1, RP11-390M11.1, RP11-490K7.4,
RP11-638L3.4, RP2, RP3-391O22.1, RPL17P40, RPL18P10, RPRD2, SAR1A, SECISBP2, SETX, SF3B1, SFMBT2, SGPP1, SH3GL1P1, SLC12A6, SLC22A25, SLC30A7, SLC39A10, SMARCAD1, SMCHD1, SMCO3, SMG1P2, SMPD4P1, SORL1, SOX11, SPDYA,
SPDYE2B, SPDYE6, SPOPL, SRSF10, SRSF12, SRSF3, SRSF6, SSH2, SSR1, ST6GALNAC3, ST8SIA1, STK17B, STK4, STOX1, STRN3, STXBP5, SUCLG2P4, SYNE3, TAF1B, TASOR, TBL1XR1, TET2, TGDS, THUMPD1, TIGD1,
TLR1, TLR4, TLR8, TMEM126B, TMEM154, TMEM87A, TMX1, TOR1AIP2, TRIM13, TRPM7, TSPYL1, TTBK2, TUT4, TUT7, TXNDC16, UBE2B, UBR2, UFM1, UFSP2, USP15, USP3, VCPIP1, VIRMA, VPS13C, WASHC4,
WIPF1, WTAP, XRN1, XRRA1, YWHAZP4, ZBTB25, ZCCHC10, ZCCHC2, ZFX, ZFYVE26, ZNF101P2, ZNF124, ZNF146, ZNF239, ZNF286A, ZNF37BP, ZNF382, ZNF451, ZNF518B, ZNF544, ZNF675, ZNF721, ZNF800, ZNF85
